Regulator: Meox2 (mesenchyme homeobox 2)
Species: Mus musculus
Database: RegNetwork

Targets (4):
Hoxd3, Pax1, Pax3, Rnf14
